# ZNF337 (zinc finger protein 337)

Organism: Homo sapiens
Source: ChEA3, GTEx co-expression library
Content: the 300 genes whose expression follows the factor's most closely across GTEx samples

Co-expressed genes (300):
STARD4-AS1, LINC01772, SPIN3, MTCL1, ZNF549, MTCL2, CROCCP3, LINC00304, KIAA1614, USP45, PKD1, MAP3K12, WSCD2, ZNF382, MIR124-1HG, TRANK1, CLK4, ZIC4, C20orf204, ALS2, PAXIP1, CNPY1, TRIM3, MCM3AP-AS1, RBFOX2,
CACNA1A, ZNF702P, BARHL2, EN2, CBLN3, SHF, PPFIA4, CBLN1, GRM4, GABRA6, CCDC175, ZNF493, MMP24, TMC2, RPAP2, CAMKK2, ZIC5, FAT2, TLE2, AKAIN1, ZP2, HECTD4, SKOR1, XKR7, KCNK9,
ZNF521, NRXN3, NPTX1, ZIC3, PRR35, MAB21L1, NEUROD1, TRIM67, PRRT2, ZNF519, MICAL2, SYT2, TAS2R4, SHISA8, TMEM266, NREP, ZNF286B, SLC35F4, VSX1, STRC, RUNX1T1, KCNC1, ANKS6, ZIC2, ZIC1,
GACAT2, CRTAM, UNCX, FGF3, RBFOX3, TMEM145, TAS2R14, SLC26A10P, TLX3, KCNAB3, BARHL1, ZNF785, RELN, MDGA1, ETV1, STXBP5L, LUC7L3, CADPS2, TIAM1, ENO2, CHN2, DAB2IP, LINC02010, C2CD5, MORN1,
SRRM4, ZNF175, SRRM3, KDM4C, GABRD, BRICD5, PCDHGC4, ZNF461, ZNF781, SKI, CAMK4, GPATCH8, GLCE, GDNF-AS1, MYT1, SLC8A2, GRIN2C, ADAM11, MICAL3, ZNF347, L1CAM, ZNF528, UBAP1L, CELF1, RGS11,
KLHL3, TENM1, CKMT1B, KIAA0087, ADAM22, ZNF767P, PAX6, DFFB, RNF112, GRM1, GRIK2, TMEM120B, CHD7, PCDHA8, LCN8, PAXIP1-AS2, AJM1, OTX2, LINC02054, NCAM1-AS1, MTBP, PURB, MCF2L, RAB37, ZNF30,
ADAM20P1, MATCAP1, ZFYVE28, KMT2A, PTCHD1, TFAP2E, ACAP3, SCN2A, TMEM178A, RASGEF1C, VAX2, OR1F1, FSTL5, CERS5, SLC6A7, NCR3LG1, COL27A1, COL13A1, PCDHA2, CCNP, ARVCF, PPIP5K1, NSD3, KCND2, JMJD1C,
PRCD, ZNF484, RBFADN, PLCB4, FGF17, ZNF248, SLC22A31, EML5, RAPGEF6, DISP2, PDE6C, ABLIM1, TRMT9B, ZBTB18, PGBD1, LRCH3, NEUROD2, CPLX4, ZNF37A, ZNF37BP, CCDC177, CLVS2, ARHGEF33, PRKCZ-AS1, BICD1,
SFI1, CDH15, MAPK8IP3, LAS1L, TRIM52, VN1R1, GALNT9, LRCH1, ZNF418, MEGF11, STRCP1, ZFP30, CCDC144BP, PLEKHD1, POLR3F, DIRAS2, GPR137C, ZNF157, SEC31B, SYNE1, ZNF566, ZNF112, CDH22, PKIB, ZSCAN26,
PCBP3, ZFP37, NPIPA2, RUFY2, ADAMTS18, PCLO, VWC2, PHEX-AS1, NRXN2, CEP295, CALN1, AMER3, TRIM9, HNRNPA1L2, PRMT7, TNFRSF25, LRRC74BNL, MUTYH, POGZ, STXBP1, ZNF221, SYT4, ZNF235, CAPRIN2, TMEM151B,
CARMIL3, PCBP4, CA10, LINC01402, EZH1, PCDHA5, TSPAN9, WAC, KCNA1, ZBTB41, TMEM132E, GPALPP1, PISD, SLC24A5, ANKRD6, ZNF445, ZNF283, MADD, CADM3, ZSCAN30, REV1, ZNF354C, CNTN6, ARMC8, KRABD5,
ZNF510, NISCH, PNISR, LINC02693, KCTD2, FNBP1, ZNF551, EPB41, OIP5-AS1, GNG13, ZNF671, ZBTB46, PTPRR, SMG1P7, LINC02145, ANK3, ZNF133, CELSR3, USP32P2, CRYGS, ZBED8, PLK5, OSGEP, CHRD, ZNF660
